Pathway: Mucopolysaccharidosis VII. Sly Syndrome
Species: Mus musculus
Database: SMPDB, Enrichment Map gene sets
Identifier: SMP0000556
Note: members projected from human orthologs

Genes (15):
Agl Amy2a5 Gbe1 Gck Gpi1 Gusb Gys2 Hk2 Mgam Pgm1 Pgm2l1 Pygl Sis Ugdh Ugp2
